# Lymphocyte, Undefined

Organism: Mus musculus
Source: CellMarker 2.0
Tissue: Undefined
Condition: normal

Marker genes (8):
- Flt4 (FMS-like tyrosine kinase 4): experiment (PMID 32929989)
- Lyve1 (lymphatic vessel endothelial hyaluronan receptor 1): experiment (PMID 32929989)
- Flt3 (FMS-like tyrosine kinase 3): experiment (PMID 31974159)
- Prox1 (prospero homeobox 1): experiment (PMID 32929989)
- Cd74 (CD74 antigen (invariant polypeptide of major histocompatibility complex, class II antigen-associated)): experiment (PMID 31974159)
- Bcl11a (BCL11 transcription factor A): experiment (PMID 31974159)
- Pdpn (podoplanin): experiment (PMID 32929989)
- Cd52 (CD52 antigen): experiment (PMID 32366256)

Cell Ontology: CL:0000542
Papers: Lineage tracing on transcriptional landscapes links state to fate during differentiation. Science (New York, N.Y.) 2020 (PMID 31974159) | IC100: a novel anti-ASC monoclonal antibody improves functional outcomes in an animal model of multiple sclerosis. Journal of neuroinflammation 2020 (PMID 32366256) | Single-Cell RNA Sequencing Unveils Unique Transcriptomic Signatures of Organ-Specific Endothelial Cells. Circulation 2020 (PMID 32929989)
